# increased rate of acid phosphatase activation during phosphate starvation

Organism: Schizosaccharomyces pombe
Source: PomBase single-locus phenotype annotations

A regulation phenotype observed in the vegetative growth phase of the life cycle in which the rate of acid phosphatase activation during phosphate starvation is increased.

Genes whose perturbation gives this phenotype (2):
- vtc4 (transporter chaperone complex subunit vtc4): vtc4delta (deletion, Enzyme assay data) PMID:35012333
- vtc2 (polyphosphate synthetase): vtc2delta (deletion, Enzyme assay data) PMID:35012333

Identifier: FYPO:0008027
Synonyms: increased acid phosphatase kinetics
Parent terms: is a abnormal regulation of catalytic activity
